# neurodevelopmental disorder with microcephaly, ataxia, and seizures

Organism: Saccharomyces cerevisiae S288C
Source: Alliance of Genome Resources disease annotations
Evidence codes: IEA electronic annotation

An autosomal recessive intellectual developmental disorder characterized by global developmental delay and early-onset seizures that has material basis in homozygous or compound heterozygous mutation in the SARS1 gene on chromosome 1p13.

Associated genes (1):
- SES1 (serine--tRNA ligase SES1): implicated via orthology, IEA based on SARS1 (Hsa)

Identifier: DOID:0070754
Synonyms: NEDMAS; SARS1-related condition; SARS1-related disorders
Parent terms: is a autosomal recessive intellectual developmental disorder; is a microcephaly
